PD139619
Homo sapiens, Probes & Drugs

Targets (4):
- TGM3 (transglutaminase 3): covalent; biochemical pActivity 4.14
- F13A1 (coagulation factor XIII A chain): covalent; biochemical pActivity 6.47
- TGM2 (transglutaminase 2): covalent; biochemical pActivity 6.0; cellular pActivity 6.0
- TGM1 (transglutaminase 1): biochemical pActivity 5.77
